# photosensitive trichothiodystrophy 1

Organism: Rattus norvegicus
Source: Rat Genome Database disease ontology annotations
Evidence codes: ISO sequence orthology

A photosensitive trichothiodystrophy that has material basis in homozygous or compound heterozygous mutation in the ERCC2 gene on chromosome 19q13.32.

Genes annotated directly (4):
- Cirop (ciliated left-right organizer metallopeptidase): ISO from ClinVar PMID:25741868
- Ercc2 (ERCC excision repair 2, TFIIH core complex helicase subunit): ISO from OMIM; ISO from ClinVar PMID:11242112; ISO from ClinVar PMID:11335038
- Gtf2h5 (general transcription factor IIH subunit 5): ISO PMID:22824526
- Mplkip (M-phase specific PLK1 interacting protein): ISO from ClinVar

Identifier: DOID:0111873
Synonyms: Congenital Ichthyosis with Trichothiodystrophy; ICHTHYOSIFORM ERYTHRODERMA WITH HAIR ABNORMALITY AND MENTAL AND GROWTH RETARDATION; trichothiodystrophy type 1; TTD1; TTDP
Parent terms: is a autosomal recessive disease; is a intellectual disability; is a ichthyosis; is a ectodermal dysplasia; is a photosensitive trichothiodystrophy; is a nail disease; is a hair disease
